regulation of glycogen biosynthetic process
Homo sapiens, miEAA, miRPathDB GO Biological process mature

microRNAs (9):
hsa-miR-100-5p, hsa-miR-105-5p, hsa-miR-125a-5p, hsa-miR-125b-5p, hsa-miR-126-3p, hsa-miR-184, hsa-miR-29a-3p, hsa-miR-744-5p, hsa-miR-99a-5p
